BAR-PH domain containing
Homo sapiens, HGNC gene groups

Identifier: HGNC group 1291
Parent terms: subgroup of Pleckstrin homology domain containing (PLEKH); subgroup of AH/BAR superfamily

Members (16):
- AGAP4 (ArfGAP with GTPase domain, ankyrin repeat and PH domain 4)
- ASAP1 (ArfGAP with SH3 domain, ankyrin repeat and PH domain 1)
- AGAP6 (ArfGAP with GTPase domain, ankyrin repeat and PH domain 6)
- AGAP11 (ArfGAP with GTPase domain, ankyrin repeat and PH domain 11)
- ACAP2 (ArfGAP with coiled-coil, ankyrin repeat and PH domains 2)
- APPL2 (adaptor protein, phosphotyrosine interacting with PH domain and leucine zipper 2)
- AGAP1 (ArfGAP with GTPase domain, ankyrin repeat and PH domain 1)
- AGAP2 (ArfGAP with GTPase domain, ankyrin repeat and PH domain 2)
- ACAP1 (ArfGAP with coiled-coil, ankyrin repeat and PH domains 1)
- AGAP9 (ArfGAP with GTPase domain, ankyrin repeat and PH domain 9)
- ACAP3 (ArfGAP with coiled-coil, ankyrin repeat and PH domains 3)
- ASAP2 (ArfGAP with SH3 domain, ankyrin repeat and PH domain 2)
- ASAP3 (ArfGAP with SH3 domain, ankyrin repeat and PH domain 3)
- AGAP3 (ArfGAP with GTPase domain, ankyrin repeat and PH domain 3)
- AGAP5 (ArfGAP with GTPase domain, ankyrin repeat and PH domain 5)
- APPL1 (adaptor protein, phosphotyrosine interacting with PH domain and leucine zipper 1)
